Organism: Mus musculus
Source: Enrichr library MGI Mammalian Phenotype 2017
Set type: genes associated with a phenotype

Genes (53):
Adgrf5 Aqp1 Atp7a Bloc1s6 Bpnt2 Ccr3 Cebpd Cftr Chd2 Chrm3 Cox4i2 Crh Ctsh Dnah1 Gata1 Has3 Hat1 Hmox2 Hydin Igf1 Ighm Jam3 Kcne3 Kdm6b Lilrb4a
Lrp2 Ltb4r1 Ltbp4 Psap Mtm1 Myd88 Ncf1 Nfe2l2 Nfib Nos2 Npc1 Panx1 Prop1 Rock1 Ror1 Runx3 Selenon Sftpa1 Slc27a4 Stxbp2 Tcrb Tcrd Timp3 Tlr2 Tlr3
Tlr4 Trpv4 Wnt2

Set: MP:0002133 abnormal respiratory system physiology
